Carbuncle and furuncle
Homo sapiens, Enrichr library PheWeb 2019

Set type: genes mapped to variants associated with a trait
Resource: http://pheweb.sph.umich.edu/

Genes (11):
- CACNA1E (calcium voltage-gated channel subunit alpha1 E)
- CDSN (corneodesmosin)
- DCHS2 (dachsous cadherin-related 2)
- ELF4 (E74 like ETS transcription factor 4)
- FAT3 (FAT atypical cadherin 3)
- GATA3 (GATA binding protein 3)
- GLI3 (GLI family zinc finger 3)
- GPC6 (glypican 6)
- KCNMB2 (potassium calcium-activated channel subfamily M regulatory beta subunit 2)
- MECOM (MDS1 and EVI1 complex locus)
- PSORS1C1 (psoriasis susceptibility 1 candidate 1)
